# Mouse 102 Sst

Organism: Mus musculus
Source: Enrichr library Allen Brain Atlas 10x scRNA 2021
Set type: marker genes of a cell type
Resource: https://portal.brain-map.org/

Up-regulated or higher (13):
- Shroom2 (shroom family member 2)
- Ralgapa2 (Ral GTPase activating protein, alpha subunit 2 (catalytic))
- Fndc3a (fibronectin type III domain containing 3A)
- Gab2 (growth factor receptor bound protein 2-associated protein 2)
- Psmc1 (protease (prosome, macropain) 26S subunit, ATPase 1)
- Pdcl3 (phosducin-like 3)
- Nudc (nudC nuclear distribution protein)
- N4bp2l1 (NEDD4 binding protein 2-like 1)
- Ctnnbip1 (catenin beta interacting protein 1)
- Pard3b (par-3 family cell polarity regulator beta)
- Cenps (centromere protein S)
- Gpx3 (glutathione peroxidase 3)
- Cited2 (Cbp/p300-interacting transactivator, with Glu/Asp-rich carboxy-terminal domain, 2)

Down-regulated or lower (31):
Pcsk2 Lrrtm3 Caln1 Ano3 Cacna2d3 Cntn5 Grin2a Nrg3os Msra Dpp10 Cdk14 Cacna1c Elmod1 Sv2b Satb2 Ptprd Bcl11a Ppfia2 Cdk5r1 Sipa1l1 Camk2a Cacna1e Nrcam Pde4b Cdkl5
Nlgn1 Nmnat2 A830018L16Rik Gpr158 Apba2 Nol4
